microRNA set: NONHSAG026311
Species: Homo sapiens
Database: miEAA, NPInter precursor

microRNAs (1):
- hsa-mir-181c
